Organism: Rattus norvegicus
Source: Gene Ontology annotations
Aspect: biological process
Evidence codes: IEA electronic annotation; IEP expression pattern

Genes annotated directly (10):
- Mfn1 (mitofusin 1): involved in, IEP PMID:24637344; IEA
- Creb1 (cAMP responsive element binding protein 1): involved in, IEP PMID:22523357
- Dnm1l (dynamin 1-like): involved in, IEP PMID:24637344
- Fis1 (fission, mitochondrial 1): involved in, IEP PMID:24361501
- Ireb2 (iron responsive element binding protein 2): involved in, IEP PMID:27925282
- Hsf1 (heat shock transcription factor 1): involved in, IEP PMID:24590457
- Adam17 (ADAM metallopeptidase domain 17): involved in, IEP PMID:22230263
- Adam15 (ADAM metallopeptidase domain 15): involved in, IEP PMID:22230263
- Ppargc1a (PPARG coactivator 1 alpha): involved in, IEP PMID:22523357
- Mfn2 (mitofusin 2): involved in, IEP PMID:24637344; IEA

GO term: response to hypobaric hypoxia
Any process that results in a change in state or activity of a cell or an organism (in terms of movement, secretion, enzyme production, gene expression, etc.) as a result of a stimulus indicating lowered oxygen tension combined with low atmospheric pressure. Hypoxia is defined as a decline in O2 levels below normoxic levels of 20.8 - 20.95% and hypobaric is defined as atmospheric pressure below 0.74 atm (greater than 2,500 m above sea level).
Identifier: GO:1990910
Parent terms: is a response to hypoxia
